positive regulation of transcription elongation by RNA polymerase II
Xenopus laevis, Gene Ontology annotations

Any process that activates or increases the frequency, rate or extent of transcription elongation, the extension of an RNA molecule after transcription initiation and promoter clearance by the addition of ribonucleotides, catalyzed by RNA polymerase II.

Identifier: GO:0032968
Synonyms: positive regulation of RNA elongation from RNA polymerase II promoter; positive regulation of transcription elongation from RNA polymerase II promoter
Parent terms: is a positive regulation of DNA-templated transcription, elongation; is a regulation of transcription elongation by RNA polymerase II; is a positive regulation of transcription by RNA polymerase II
Regulates: positively regulates transcription elongation by RNA polymerase II
Aspect: biological process
Evidence codes: IEA electronic annotation; ISS sequence or structural similarity

Genes annotated directly (1):
- gtf2f1.L (general transcription factor IIF subunit 1 L homeolog): acts upstream of or within, IEA

Genes annotated directly: acts upstream of or within, ISS (9):
- brd4.L (bromodomain containing 4 L homeolog)
- brd4.S (bromodomain containing 4 S homeolog)
- cdk9.L (cyclin-dependent kinase 9 L homeolog)
- cdk9.S (cyclin-dependent kinase 9 S homeolog)
- ppp1r10.S (protein phosphatase 1 regulatory subunit 10 S homeolog)
- tox4.L (TOX high mobility group box family member 4 L homeolog)
- tox4.S (TOX high mobility group box family member 4 S homeolog)
- wdr82.L (WD repeat domain 82 L homeolog)
- wdr82.S (WD repeat domain 82 S homeolog)
